Organism: Homo sapiens
Source: LncTarD

Positively regulated targets (1):
- LIN28A (lin-28 RNA binding posttranscriptional regulator A): Colorectal cancer, ceRNA(miR-128), cell proliferation(+);cell invasion(+); PMID 30076414

Regulator (lncRNA or gene): PVT1-214
